decreased circulating gonadotropin level
Mus musculus, Mouse Genome Informatics, Mammalian Phenotype annotations of single-gene genotypes

less than the normal blood concentration of the peptide hormones that stimulate gonadal functions such as gametogenesis and sex steroid hormone production in the ovary and the testis

Identifier: MP:0003363
Synonyms: reduced circulating gonadotropin level
Parent terms: is a abnormal circulating gonadotropin level; is a decreased circulating hormone level
Child terms with annotated genes: decreased circulating luteinizing hormone level (22); decreased circulating follicle stimulating hormone level (30); decreased circulating prolactin level (21)

Genes whose perturbation gives this phenotype (2):
- Gnrhr (gonadotropin releasing hormone receptor): Gnrhr<tm1.1Bhr>/Gnrhr<tm1.1Bhr> PMID:22918878; Gnrhr<hh>/Gnrhr<hh> PMID:22918878
- Kiss1r (KISS1 receptor): Kiss1r<tm1Coll>/Kiss1r<tm1Coll> PMID:14573733; Kiss1r<tm1.1Lex>/Kiss1r<tm1.1Lex> PMID:22067321

Further genes annotated to more specific terms (55):
Acvr2a Adcyap1 Amh Ar Cdk4 Cga Chd7 Clock Cort Crebrf Crtc1 Esr1 Foxn1 Fshb Ggt1 Ghr Gnrh1 Inha Irs2 Jund Kiss1 Lats1 Lep Lhcgr Lhx3
Lin28a Mark2 Mir205 Mir205hg Mirc33 Nhlh2 Nos1 Npc1 Npepps Nr1h3 Ntrk2 Otx2 Pgr Pou1f1 Prl Prop1 Sirt1 Six6 Slc30a10 Sod1 Sst Tac2 Tacr2 Tacr3 Tnfaip3
Trhr Trpc5 Ube2q1 Usp26 Vip
